epithelial to mesenchymal transition
Homo sapiens, miEAA, miRPathDB GO Biological process mature

microRNAs (47):
- hsa-miR-101-3p
- hsa-miR-128-3p
- hsa-miR-138-5p
- hsa-miR-144-3p
- hsa-miR-145-5p
- hsa-miR-146a-5p
- hsa-miR-153-3p
- hsa-miR-155-5p
- hsa-miR-15b-5p
- hsa-miR-181a-5p
- hsa-miR-182-5p
- hsa-miR-185-5p
- hsa-miR-187-3p
- hsa-miR-18a-5p
- hsa-miR-199a-5p
- hsa-miR-200a-3p
- hsa-miR-200a-5p
- hsa-miR-200b-3p
- hsa-miR-200c-3p
- hsa-miR-203a-3p
- hsa-miR-204-5p
- hsa-miR-205-5p
- hsa-miR-206
- hsa-miR-21-5p
- hsa-miR-214-3p
- hsa-miR-22-3p
- hsa-miR-26a-5p
- hsa-miR-27a-3p
- hsa-miR-29b-3p
- hsa-miR-29c-3p
- hsa-miR-34a-3p
- hsa-miR-34a-5p
- hsa-miR-34b-5p
- hsa-miR-429
- hsa-miR-452-5p
- hsa-miR-4667-5p
- hsa-miR-4700-5p
- hsa-miR-491-5p
- hsa-miR-495-3p
- hsa-miR-497-5p
- hsa-miR-5003-5p
- hsa-miR-574-3p
- hsa-miR-590-5p
- hsa-miR-6761-3p
- hsa-miR-744-5p
- hsa-miR-8089
- hsa-miR-98-3p
